MPO Gene-Phenotype Associations
Organism: Mus musculus (genes given as human orthologs)
Source: Harmonizome
observed phenotypes of transgenic mice collected from mouse phenotyping studies

non-obstructive hydrocephaly: ADD1, E2F5, FOXC1, GFAP, STK36, TP73
abnormal pp cell physiology: MYT1
  any functional anomaly of the polygonal pancreatic polypeptide producing cells in the islets of Langerhans in the pancreas (Mammalian Phenotype Ontology, MP_0009195)
decreased mesenchymal cell proliferation involved in lung development: CCN2, FOXM1, GLI2, WNT2
  reduction in the expansion rate of a lung mesenchymal cell population by cell division (Mammalian Phenotype Ontology, MP_0011148)
decreased percent water in carcass: PTPN1, RDH16
  less than the normal total amount of water retained in the body measured post mortem (Mammalian Phenotype Ontology, MP_0000683)
abnormal ureteric bud tip morphology: EMX2, GFRA1, SPRY1, TCF21, WNT11
  any structural anomaly of the terminal ends of the ureteric tree; the ureteric tip cells are proliferating immature cells located at the branching points that induce the adjacent cap mesenchyme to undergo nephrogenesis (Mammalian Phenotype Ontology, MP_0011760)
abnormal merkel's receptor morphology: NTF3
  any structural anomaly of the modified epidermal cells located in the stratum basale and found mostly in areas where sensory perception is acute (Mammalian Phenotype Ontology, MP_0000985)
interstitial cells of cajal hyperplasia: KIT
  increased number of the pacemaker cells of the gastrointestinal tract which mediate inputs from the enteric nervous system to smooth muscle cells and trigger gut contraction (Mammalian Phenotype Ontology, MP_0009537)
absent facial nuclei: HOXA1, HOXB1, HOXB2
  missing nucleus of neurons in the hindbrain; receives fibers from the facial muscles, stapedus muscle and stylohyoid muscle (Mammalian Phenotype Ontology, MP_0000843)
abnormal enamel rod pattern: AMELY, FAM20A, MMP20, NECTIN1
  any anomaly in the orientation of the structural unit of tooth enamel (Mammalian Phenotype Ontology, MP_0002649)
delaminated purkinje cell layer: CDK5R1, KCNJ6, MSX2, MTHFR, RELN, RORA
  splitting or disorganization of the layer of large neuron cell bodies between the molecular and granular layers of the cerebellum (Mammalian Phenotype Ontology, MP_0000884)
increased mitochondrial proliferation: LBR, MT-ND6, VCP
  increase in the expansion rate of the cellular organelles responsible for energy production by division (Mammalian Phenotype Ontology, MP_0006038)
increased dn1 thymic pro-t cell number: CDK6, FOXN1, TET2
  increased number of pro-T cells that have the cell surface marker phenotype CD4-negative, CD8-negative, CD44-positive, and CD25-negative (Mammalian Phenotype Ontology, MP_0010129)
abnormal auditory cortex tonotopy: CHRM1
  any abnormality in the spatial arrangement of structures that subserve various frequencies in the region of the cerebral cortex that receives the auditory radiation from the medial geniculate body (Mammalian Phenotype Ontology, MP_0004788)
pulmonary hyperplasia: FSTL1, HCK, IGF2R, NR3C1, PDGFRA
  overdevelopment or increased size, usually due an increased number of cells of the respiratory organ in all or part of the organ (Mammalian Phenotype Ontology, MP_0004202)
abnormal urine progesterone level: CYP11B2
  any change in the urine amount of the antiestrogenic steroid released by the corpus luteum that stimulates the uterus to prepare for pregnancy (Mammalian Phenotype Ontology, MP_0011545)
alcohol aversion: CACNA1B, CCL13, CCL3L3, CCR2, DRD2, NPY2R
  purposeful avoidance of alcohol due to dislike (Mammalian Phenotype Ontology, MP_0002570)
increased deiters cell number: FGFR3, NR2F1, SPRY2
  increased number of the supporting cells of the spiral organ which are attached to the basement membrane and receive the hair cells between their free extremities (Mammalian Phenotype Ontology, MP_0004840)
decreased dn2 thymocyte number: BCL11A, CDK6, IKZF1, MSI2, ZBTB1
  reduced number of thymocytes that have the cell surface marker phenotype CD4-negative, CD8-negative, CD44-positive, and CD25-positive (Mammalian Phenotype Ontology, MP_0010132)
abnormal ly6c low monocyte number: BACH2
  deviation in the number of monocytes that express low levels of Ly6C and low MHC class II that represent a subset of patrolling monocytes (Mammalian Phenotype Ontology, MP_0013024)
abnormal prostate gland dorsolateral lobe morphology: ACP3, AHR, AKAP12, CDKN1A, CDKN1B, PIP
  any structural anomaly of the rodent prostate lobe that lies in the triangular area between urethra and seminal vesicle (Mammalian Phenotype Ontology, MP_0009381)
decreased activation-induced b cell apoptosis: OTUD7B, PKN1, SPPL2A
  decreased frequency of B cell apoptosis that occurs upon engagement of either the B cell receptor or CD40, but not both; the engagement leads to expression of fas or related receptors that make the B cell susceptible to fas-ligand mediated death (Mammalian Phenotype Ontology, MP_0010675)
decreased glucokinase activity: GCK, GCKR
  reduced ability to catalyze the reaction: ATP + D-glucose = ADP + D-glucose-6-phosphate (Mammalian Phenotype Ontology, MP_0011606)
orotic acid urinary bladder stones: OTC
  presence of caliculi, or a solid concretion or crystal aggregation formed from orotic acid, found in the urinary bladder; often embedded in a glycoprotein matrix which may also contain some nonglycoproteins when associated with infection (Mammalian Phenotype Ontology, MP_0011626)
small clavicle: CACNA1S, FIG4, PHEX, RUNX2, SP7, TBX15
  reduced size of one or both of the doubly curved long bone that forms part of the shoulder girdle and articulates with the sternum and the scapula (Mammalian Phenotype Ontology, MP_0004338)
increased compact bone volume: GALNT3, GATA1, GSK3B, SOST, STAT1
  greater than normal amount of space occupied by compact bone tissue in the skeleton (Mammalian Phenotype Ontology, MP_0010964)
decreased unsaturated fatty acid level: DGAT2, FADS2, SCD, SLC27A5
  reduced concentration of unsaturated aliphatic monocarboxylic acids derived from or contained in esterified form in an animal or vegetable fat, oil or wax; unsaturated fatty acids commonly have a chain of 4 to 28 carbons which possess one or more double or triple bonds between carbon atoms (Mammalian Phenotype Ontology, MP_0005285)
renal ischemia: VEGFA
  inadequate blood flow to one or both kidneys, or nephrons, usually due to functional constriction or actual obstruction of a blood vessel; a significant cause of renal dysfunction and cortical and medullary necrosis (Mammalian Phenotype Ontology, MP_0011758)
renal tubule hypertrophy: B9D1, BCL2, HSD17B2, PTGS2
  increase in the bulk size of the loop of Henle, the proximal convoluted tubule or the distal convoluted tubule, due to cell enlargement (Mammalian Phenotype Ontology, MP_0011408)
alisphenoid bone hypoplasia: ECE1, MN1, PRRX1, PTCH1
  underdevelopment or reduced size in either of the broad curved wing like expanses on each side of the sphenoid bone in adults, usually due to reduced cell number; this bone may exist independently in the young (Mammalian Phenotype Ontology, MP_0004460)
abnormal periocular mesenchyme morphology: ALDH1A3
  any structural anomaly of the mesenchymal cells that give rise to the corneal endothelium, corneal stroma, sclera, iris stroma, ciliary muscle, ciliary stroma, and trabecular meshwork of the eye (Mammalian Phenotype Ontology, MP_0004054)
